Phenotype: Hyperthreoninemia
Species: Homo sapiens
Database: Human Phenotype Ontology gene annotations
Description: The concentration of threonine in the blood circulation is above the upper limit of normal.
Identifier: HP:0003354
Synonyms: Elevated circulating threonine; Elevated threonine concentration; Elevated threonine level; Elevated threonine level in blood; High blood threonine levels; Increased threonine concentration
Parent terms: is a Abnormal circulating threonine concentration

Genes with this phenotype in their diseases (2):
- SLC25A13 (solute carrier family 25 member 13): neonatal intrahepatic cholestasis due to citrin deficiency (OMIM:605814, 3/3); Neonatal intrahepatic cholestasis due to citrin deficiency (ORPHA:247598, occasional)
- GUCY2D (guanylate cyclase 2D, retinal): Leber congenital amaurosis 1 (OMIM:204000)
